Organism: Homo sapiens
Source: GenCC gene-disease validity submissions

Genes (1):
- PRDM8 (PR/SET domain 8): strong (autosomal recessive, Labcorp Genetics (formerly Invitae)) PMID:22284184 PMID:22961547; supportive (autosomal recessive, Orphanet) PMID:22961547; limited (autosomal recessive, PanelApp Australia) PMID:2296154 PMID:35034233

Disease: early-onset Lafora body disease
Identifier: MONDO:0014717
